Transcription factor: PCGF2 (polycomb group ring finger 2)
Species: Homo sapiens
Database: ChEA3 tissue library, lung
Content: genes co-expressed with the factor in samples of this tissue

Co-expressed genes (300):
HSF1, PYCR1, SCRIB, SCAF1, KLC2, CCAR2, DBNDD1, RPL8, ZNF768, SPINDOC, UBQLN4, SLC2A4RG, BOP1, MRPL12, ZNF865, CNOT3, CIZ1, MTA1, GPAA1, RECQL4, CCDC106, SYMPK, NAT14, NOB1, NELFB,
NLE1, FBL, TMEM54, PSMD3, SOX12, PRMT1, CPSF1, DVL1, PTPA, GIT1, PCSK1N, SMIM45, GSK3A, ATXN2L, VARS1, KLF16, ETV4, RABL6, PRPF19, GANAB, SLC25A10, APEX1, MYPOP, SSRP1, CERS1,
PAK4, ADRA1B, PLCB3, PTMS, CEP131, MEN1, DDX54, BAG6, CBX8, PRRC2A, MTSS2, INF2, SMYD5, PABPN1, AARS1, PTOV1, SLC33A2, NIPSNAP1, RAB5C, RPS16, ZNF512B, U2AF2, PFN2, RAI1, ZMYM3,
TAF15, KAT2A, SNRPA, PRR12, TRAF7, FBRSL1, STRN4, MGAT4B, REPIN1, PCNX3, GDF1, GJD3, AHCY, FBXL19, ZNF282, ANKRD52, KDELR1, FOXK2, CTDNEP1, RAC3, ZNF787, HSPBP1, PELP1, PPP1R16A, CLPTM1,
RFNG, ASPHD1, ASPNAT, COASY, FGFRL1, HGH1, ZBTB12, CHMP4B, ZNF598, PVR, SLC29A2, PFDN6, AP2B1, SMARCD1, TSSK5P, SLC4A2, SLC25A22, TRMT61A, TCAP, C8orf82, LEMD2, TRAP1, CDK16, UBE2Q1, BTBD2,
RPS2, CDT1, ENTR1, XPO7, WIZ, GLI4, RMI2, SHMT2, ENTPD6, PLK1, SAMD4B, ARHGAP39, GPS1, CDCA5, CIC, RPL19, C8orf33, ZNF48, ZMYND19, VAV2, PATL1, DHRS11, LSM14B, RAB35, MANF,
MARCKSL1, ENTREP3, HDGF, PPP1R14B, ZFP41, SREBF1, PPP5C, STOML2, MLST8, MRPL24, ERF, GLIS2, URM1, SMPD4, RBM42, LPCAT4, ZSWIM9, CENPB, MROH6, ISOC2, IPO4, VPS37D, ERCC2, EEF1G, SLC25A23,
SLC52A2, GAR1, ATAD3A, ATIC, HNRNPUL2-BSCL2, AKT1S1, TCF3, MEGF8, BAIAP2L2, CCDC86, NR2F6, UBALD1, SF3B2, HMGA1, NUCLEOLIN, MAN1B1, ZFTRAF1, SARS2, FAM131C, GIPC1, PAICS, QSOX2, GNB2, PRCC, IER5L,
PDF, TAB1, CBS, ZNF205, METRN, UBE2Z, CDKN2A, HNRNPL, TRIM28, PPFIA3, BCL9, SAE1, DYNC2I2, ANKS6, SNX12, EPHA2, SMARCB1, PRKCG, AXIN1, LONP1, CARM1, AP1S1, ARHGDIA, NT5DC2, LASP1,
PODXL2, SF3A2, P4HB, ADAM15, ALYREF, RP11-435I10.3, GPT2, RANGAP1, RPL28, FOXRED2, ZNF777, IFRD2, HNRNPD, CAD, PRAG1, ATXN7L3, SETD1A, MED25, TEX261, IQSEC2, PXMP2, EIF3C, CBX1, GTF2H4, CANT1,
EPOP, PYCR3, EEF1A2, H2AX, SAPCD2, RCC2, MGAT5B, GPR107, MACROD1, POLD1, KLHL17, RUSF1, MTX1, CBX2, GRB7, SAMD1, JPT1, FOXP4, PPDPF, ZC3H18, DHX33, PGAP3, RBM10, KMT5A, CCT7,
FAM171A2, OCRL, TEDC2, RPL7A, KIFC1, THEM6, SNRNP200, FBXO17, ANAPC2, SACK1H, GOLM1, AGRN, ANP32A, FAM234A, GCN1, SNAPC4, RHPN1, NOC2L, PES1, GALNT14, BYSL, ACTG1, KHSRP, KRT8P12, MAGEF1
